Relations of Homo sapiens TRGC1 in curated interaction databases, through Pathway Commons

TRGC1 interacts with APP (BioGRID) [PMID 21832049]; GRIA1 (BioGRID) [PMID 20805473].
TRGC1 is in a complex with CD247 (IntAct) [PMID 14681455, 16418397, 23348415, 28920588, 30976362, 31461748]; CD3E (IntAct) [PMID 14681455, 16418397, 23348415, 28920588, 30976362, 31461748]; CD3G (IntAct) [PMID 14681455, 16418397, 23348415, 28920588, 30976362, 31461748]; TRDC (IntAct) [PMID 14681455, 16418397, 23348415, 28920588, 30976362, 31461748].